Organism: Rattus norvegicus
Source: Alliance of Genome Resources disease annotations
Evidence codes: IEA electronic annotation

Associated genes (1):
- Syngap1 (synaptic Ras GTPase activating protein 1): implicated via orthology, IEA based on SYNGAP1 (Hsa)

Disease: autosomal dominant intellectual developmental disorder 5
An autosomal dominant intellectual developmental disorder that has material basis in an autosomal dominant mutation of the SYNGAP1 gene on chromosome 6p21.32.
Identifier: DOID:0070035
Synonyms: autosomal dominant mental retardation 5; autosomal dominant non-syndromic intellectual disability 5; INTELLECTUAL DISABILITY, AUTOSOMAL DOMINANT 5; MRD5; SYNGAP1-RELATED CONDITION; SYNGAP1-RELATED DEVELOPMENTAL AND EPILEPTIC ENCEPHALOPATHY
Parent terms: is a autosomal dominant intellectual developmental disorder
